# MP_HIPPOCAMPAL_NEURON_DEGENERATION

Organism: Mus musculus
Source: MSigDB 2026.2.Mm, Mammalian Phenotype Ontology

a retrogressive impairment of function or destruction of the neuronal cells in the hippocampus

Members (21):
Abcb1a, Bmi1, Cav1, Clcn3, Clcn7, Cpe, Ctsd, Epm2a, Folh1, Fshr, Gria2, Hpca, Il33, Inpp4a, Mrpl3, Nhlrc1, Ppt1, Prkn, Pycr2, Slc12a6, Stambp

Exact source: MP:0000811
